Organism: Homo sapiens
Source: CellMarker 2.0
Tissue: Bone marrow
Condition: Basal cell carcinoma

Marker genes (1):
- SDC1 (syndecan 1): experiment (PMID 31375813)

Cell type: Plasma cell, Bone marrow, Basal cell carcinoma
Cell Ontology: CL:0000786
Papers: Massively parallel single-cell chromatin landscapes of human immune cell development and intratumoral T cell exhaustion. Nature biotechnology 2019 (PMID 31375813)
